Organism: Macaca mulatta
Source: Gene Ontology annotations
Aspect: biological process
Evidence codes: IBA biological aspect of ancestor; IEA electronic annotation

Genes annotated directly: involved in, IEA (6):
CCDC66, CLASP1, CLASP2, SSNA1, TPX2, TUBG1

Genes annotated directly: involved in, IBA (7):
- CCDC57 (coiled-coil domain containing 57)
- HAUS2 (HAUS augmin like complex subunit 2)
- NDE1 (nudE neurodevelopment protein 1)
- NDEL1 (nudE neurodevelopment protein 1 like 1)
- NEDD1 (NEDD1 gamma-tubulin ring complex targeting factor)
- PCNT (pericentrin)
- SLAIN1 (SLAIN motif family member 1)

Genes annotated directly: involved in, IEA; IBA (4):
- SLAIN2 (SLAIN motif family member 2)
- TUBGCP3 (tubulin gamma complex component 3)
- TUBGCP4 (tubulin gamma complex component 4)
- TUBGCP5 (tubulin gamma complex component 5)

Genes annotated directly: involved in, IBA; IEA (4):
AKAP9, TUBGCP2, TUBGCP6, TUBG2

Further genes annotated to more specific terms (4):
- CEP192 (centrosomal protein 192)
- MZT1 (mitotic spindle organizing protein 1)
- NIN (ninein)
- TPPP (tubulin polymerization promoting protein)

GO term: microtubule nucleation
The process in which tubulin alpha-beta heterodimers begin aggregation to form an oligomeric tubulin structure (a microtubule seed). Microtubule nucleation is the initiating step in the formation of a microtubule in the absence of any existing microtubules ('de novo' microtubule formation).
Identifier: GO:0007020
Parent terms: is a microtubule cytoskeleton organization; part of microtubule polymerization
Child terms with annotated genes: microtubule nucleation by microtubule organizing center (4)
